recombination within rDNA repeats
Schizosaccharomyces pombe, Gene Ontology annotations

Genetic recombination within the DNA of the genes coding for ribosomal RNA.

Identifier: GO:0045458
Synonyms: recombination within ribosomal DNA repeats
Parent terms: is a DNA recombination; is a maintenance of rDNA
Aspect: biological process
Evidence codes: EXP inferred from experiment

Genes annotated directly (1):
- top3 (DNA topoisomerase III): involved in, EXP PMID:15340008
